Organism: Drosophila melanogaster
Source: TFLink, small- and large-scale evidence

Targets (4):
- Alg3 (ALG3, alpha-1,3- mannosyltransferase)
- l(2)not2
- eIF2Bbeta (eukaryotic translation initiation factor 2B subunit beta)
- Ugalt (UDP-galactose transporter)

Transcription factor: Dmel\CG7368 (uncharacterized protein)
